Organism: Homo sapiens
Source: Harmonizome dataset HuGE Navigator Gene-Phenotype Associations
Set type: phenotype
Association: gene-phenotype associations by automated GWAS curation
Measurement: genetic association by text-mining

Genes (10):
ABCB1, ABCG2, C4A, C4B, CLEC7A, CYP21A2, HLA-DRB1, MBL2, TIRAP, TLR4

Gene set: Opportunistic Infections
